Organism: Canis lupus familiaris
Source: Gene Ontology annotations
Aspect: biological process
Evidence codes: IBA biological aspect of ancestor; IEA electronic annotation

Genes annotated directly (4):
- SDHA (succinate dehydrogenase complex flavoprotein subunit A): involved in, IBA; IEA
- SDHAF2 (succinate dehydrogenase complex assembly factor 2): involved in, IBA; IEA
- SDHC (succinate dehydrogenase complex subunit C): involved in, IEA
- SDHD (succinate dehydrogenase complex subunit D): involved in, IBA; IEA

GO term: mitochondrial electron transport, succinate to ubiquinone
The transfer of electrons from succinate to ubiquinone that occurs during oxidative phosphorylation, mediated by the multisubunit enzyme known as complex II.
Identifier: GO:0006121
Synonyms: mitochondrial electron transport, succinate to coenzyme Q; oxidative phosphorylation, succinate to ubiquinone
Parent terms: is a aerobic electron transport chain; part of mitochondrial ATP synthesis coupled electron transport
